# RNF2 (part 1 of 2)

Organism: Homo sapiens
Source: Harmonizome dataset ENCODE Transcription Factor Targets
Set type: transcription factor
Association: target gene-transcription factor associations by binding of transcription factor near transcription start site of gene
Measurement: transcription factor DNA-binding by ChIP-seq

ring finger protein 2. Polycomb group (PcG) of proteins form the multiprotein complexes that are important for the transcription repression of various genes involved in development and cell proliferation. The protein encoded by this gene is one of the PcG proteins. It has been shown to interact with, and suppress the activity of, transcription factor CP2 (TFCP2/CP2). Studies of the mouse counterpart suggested the involvement of this gene in the specification of anterior-posterior axis, as well as in cell proliferation in early development. This protein was also found to interact with huntingtin interacting protein 2 (HIP2), an ubiquitin-conjugating enzyme, and possess ubiquitin ligase activity. [provided by RefSeq, Jul 2008] (NCBI Entrez Gene Database, 6045)

Genes (4119):
A4GALT, AATF, ABAT, ABCA15P, ABCA17P, ABCA3, ABCA5, ABCA7, ABCB6, ABCB9, ABCC2, ABCC4, ABCC5, ABCD1, ABCD3, ABCG2, ABCG4, ABHD12B, ABHD14A, ABHD14A-ACY1, ABHD14B, ABHD17C, ABHD5, ABHD6, ABL1,
ABO, ABRAXAS1, ACAA1, ACADS, ACAN, ACAP3, ACAT1, ACBD4, ACBD7, ACCS, ACE, ACHE, ACIN1, ACOT9, ACOX1, ACP7, ACSBG1, ACSF3, ACTG1, ACTL10, ACTN1, ACTN2, ACTR3B, ACTR3C, ACTR5,
ACVR1B, ACVR2A, ACVR2B, ACY1, ACY3, ADA, ADAM15, ADAM19, ADAM9, ADAMTS14, ADAMTS3, ADAMTS9, ADAMTS9-AS2, ADAMTSL4, ADARB1, ADAT2, ADCK1, ADCK5, ADCY5, ADCYAP1, ADD1, ADD2, ADGB, ADGRA2, ADGRB3,
ADGRF3, ADGRG2, ADGRG7, ADGRL1, ADGRV1, ADI1, ADISSP, ADNP, ADO, ADRA2B, AFDN, AFDN-DT, AFF1, AFG3L1P, AFG3L2, AGAP3, AGBL3, AGBL5, AGGF1, AGK, AGO2, AGPAT3, AGPAT5, AGPS, AGR2,
AGRN, AGTPBP1, AHCTF1, AHCYL1, AHCYL2, AHI1, AHI1-DT, AHNAK, AHSA2P, AIDA, AIF1L, AIFM1, AIFM3, AIMP2, AIP, AJUBA, AK2, AK4, AK9, AKAP1, AKAP3, AKAP5, AKAP7, AKR1A1, AKR1E2,
AKR7A2, AKT1, ALAD, ALDH1A2, ALDH1B1, ALDH1L2, ALDH3A2, ALDH4A1, ALDOA, ALG1, ALG11, ALG2, ALG3, ALG8, ALLC, ALOX5, ALPK2, ALX1, ALYREF, AMIGO1, AMIGO2, AMN1, AMOTL1, AMZ2P1, ANAPC11,
ANAPC15, ANAPC2, ANG, ANGEL2, ANGPTL1, ANGPTL4, ANK3, ANKH, ANKLE1, ANKRD10, ANKRD12, ANKRD13A, ANKRD16, ANKRD18DP, ANKRD19P, ANKRD26P1, ANKRD28, ANKRD29, ANKRD33B, ANKRD37, ANKRD39, ANKRD42, ANKRD45, ANKRD46, ANKRD55,
ANKRD62P1-PARP4P3, ANKRD63, ANKRD9, ANKS1B, ANO8, ANP32B, ANTKMT, ANTXR1, ANTXR2, ANTXRL, ANXA11, ANXA2, ANXA4, ANXA6, ANXA7, AOX2P, AP1S1, AP3S1, AP4S1, APBA1, APBB1, APC2, APLN, APLP1, APOL3,
APOLD1, APOM, APPL1, AQP1, ARAP3, ARF1, ARFGAP3, ARFGEF3, ARHGAP10, ARHGAP12, ARHGAP17, ARHGAP21, ARHGAP22, ARHGAP26, ARHGAP31, ARHGAP36, ARHGAP4, ARHGAP5, ARHGAP5-AS1, ARHGDIA, ARHGEF10, ARHGEF17, ARHGEF26, ARHGEF26-AS1, ARHGEF3,
ARHGEF40, ARHGEF7, ARID1A, ARID3A, ARID3B, ARID5B, ARL15, ARMC5, ARMC6, ARMC8, ARMCX5, ARMCX5-GPRASP2, ARMH4, ARPC5L, ARPP19, ARRB1, ARRDC1, ARSB, ARSK, ARVCF, ARX, ASAH1, ASAP1, ASAP3, ASB13,
ASB14, ASCC3, ASCL3, ASCL4, ASF1A, ASH2L, ASIC1, ASIC4, ASNSD1, ASPA, ASPH, ASPNAT, ASPSCR1, ATAD2, ATAD2B, ATF2, ATF5, ATG10, ATG12, ATG16L2, ATL2, ATL3, ATM, ATOH8, ATP10D,
ATP11A, ATP11B, ATP1A1-AS1, ATP1B1, ATP2A1, ATP2A2, ATP5MC3, ATP6V0A2, ATP6V0E2, ATP6V1A, ATP6V1C2, ATP7A, ATP7B, ATP8A1, ATP8A2, ATP8B1, ATPSCKMT, ATR, ATRAID, ATXN1, ATXN7L1, AUNIP, AVEN, AVPR2, AWAT1,
AXIN2, AZIN1, B2M, B3GALT4, B3GALT6, B3GNT3, B3GNT5, B4GALNT3, B4GALT1, BABAM2, BACE1, BACH2, BAD, BAG1, BAHD1, BAIAP2L1, BAIAP3, BAMBI, BANF1, BARHL1, BARX1, BAZ2B, BBS5, BCAM, BCAP29,
BCAP31, BCAR3, BCAS4, BCAT2, BCKDHA, BCL11A, BCL2, BCL2L11, BCL7A, BCO1, BCO2, BCOR, BCR, BCRP2, BDKRB2, BEND2, BEND3, BEND6, BEST3, BET1, BFAR, BHLHE23, BHLHE41, BHMT, BHMT2,
BICD1, BICDL1, BIK, BIN1, BIRC3, BIRC6, BLCAP, BLTP3A, BMAL1, BMERB1, BMF, BMI1, BMP1, BMP2K, BMP8A, BMP8B, BOK, BOK-AS1, BPHL, BPI, BRAF, BRCC3, BRD3, BRD9, BRME1,
BROX, BRPF3, BRS3, BRWD1, BRWD1-AS1, BRWD3, BTBD19, BTG1, BTG2, BTG3, BUB1, C10orf53, C10orf71, C11orf21, C11ORF48, C11orf68, C11orf71, C11orf96, C12orf57, C12orf75, C14orf119, C14orf39, C15orf40, C15orf61, C16orf89,
C16orf96, C17orf67, C17orf75, C18ORF21, C1orf122, C1orf159, C1orf21, C1orf216, C1orf35, C1orf50, C1orf53, C1QL1, C1QTNF1, C1QTNF2, C21orf58, C21orf91, C22orf39, C2CD4C, C2orf15, C2orf72, C3orf22, C3orf70, C3orf80, C4orf36, C7orf33,
C8orf58, C9orf163, C9orf40, C9orf43, C9orf50, C9orf57, CA13, CA4, CA8, CABLES1, CACFD1, CACNA1G, CACNB3, CACNB4, CACNG4, CACNG8, CAD, CADM4, CAHM, CALM2, CAMK1D, CAMK2N2, CAMSAP1, CAMSAP2, CAMSAP3,
CAP1, CAPN5, CAPN7, CAPRIN1, CAPRIN2, CARD19, CASK, CASKIN2, CASP2, CASP3, CATSPERD, CAV1, CAV2, CBFA2T3, CBFB, CBR3, CBR4, CBS, CBX2, CBX3P2, CBX5, CBX7, CC2D1A, CCDC102A, CCDC107,
CCDC110, CCDC116, CCDC134, CCDC148, CCDC175, CCDC18, CCDC180, CCDC184, CCDC28B, CCDC40, CCDC43, CCDC66, CCDC71L, CCDC78, CCDC85B, CCDC85C, CCDC88A, CCDC88C, CCN1, CCN5, CCN6, CCND1, CCND2, CCNJL, CCNK,
CCNL1, CCNO, CCR10, CCR5, CCRL2, CCSAP, CCSER2, CCT5, CCT6A, CD109, CD276, CD300LF, CD302, CD320, CD38, CD55, CD58, CD59, CD6, CD72, CD8A, CDC14A, CDC20, CDC20B, CDC25B,
CDC27, CDC37L1, CDC40, CDC42BPA, CDC42EP3, CDC42EP4, CDC45, CDC7, CDCA7, CDCA7L, CDH24, CDHR2, CDHR3, CDK10, CDK15, CDK4, CDK6, CDKL5, CDKN1A, CDKN1B, CDKN1C, CDKN2AIP, CDKN2C, CDKN2D, CDON,
CDR2L, CDS1, CDT1, CEBPA, CEBPG, CECR2, CECR7, CENPA, CENPBD1P, CENPH, CENPM, CENPN, CENPP, CENPS, CENPS-CORT, CEP131, CEP250, CEP55, CEP68, CEP78, CEP83, CERCAM, CERS6, CETN1, CETP,
CFAP184, CFAP210, CFAP276, CFAP298, CFAP57, CFAP58, CFAP69, CFAP70, CFAP74, CFAP97D1, CFDP1, CFL1, CFL2, CGN, CHAMP1, CHCHD4, CHD9, CHDH, CHEK1, CHMP1A, CHMP1B, CHMP3, CHMP5, CHN2, CHP1,
CHPT1, CHRAC1, CHRM1, CHRNA3, CHRNA5, CHST14, CHST2, CHST3, CHST4, CHST6, CHSY1, CHTF18, CIAO2A, CIB4, CIBAR1, CIBAR1-DT, CIITA, CILK1, CIMIP5, CIMIP6, CIPC, CISD1, CISD2, CISH, CITED1,
CITED2, CIZ1, CKB, CKLF, CKLF-CMTM1, CKS1B, CLASP2, CLCC1, CLCN2, CLCN5, CLDN25, CLDN5, CLEC11A, CLEC2L, CLIC4, CLIP1, CLIP2, CLMN, CLOCK, CLRN2, CLSPN, CLSTN1, CLTB, CLTCL1, CLU,
CMC1, CMC2, CMC4, CMIP, CMPK2, CMTM3, CMTM4, CMTM6, CMTM7, CMTR2, CNKSR3, CNMD, CNNM2, CNNM3, CNNM4, CNOT1, CNOT10, CNOT4, CNOT9, CNPY1, CNPY3, CNPY4, CNR1, CNST, COBL,
COCH, COL18A1, COL19A1, COL23A1, COL6A1, COL6A2, COL6A4P1, COLEC11, COLEC12, COLQ, COMT, COMTD1, COPS5, COPS6, COQ2, COQ4, COQ8A, COQ8B, CORO2A, COTL1, COX18, COX20, COX5A, COXFA4L2, CPE,
CPEB1, CPEB2, CPLANE2, CPLX1, CPLX4, CPNE2, CPNE5, CPQ, CPSF1, CPSF3, CPT1A, CR1L, CR2, CRAMP1, CRB2, CREB3L4, CREBBP, CREG1, CRELD1, CREM, CRIPT, CRISPLD2, CRKL, CRNDE, CROCCP2,
CRPPA, CRTAP, CRY1, CRY2, CRYBG1, CRYL1, CRYM, CSAD, CSF1, CSKMT, CSNK1A1L, CSNK1G2, CSPP1, CSRP2, CSTB, CSTF2T, CSTF3, CTCFL, CTDSPL, CTDSPL2, CTHRC1, CTIF, CTNNAL1, CTPS1, CTSC,
CTSF, CTTN, CTTNBP2, CTXN1, CUL4A, CXADR, CXCL11, CXCR4, CXXC1P1, CXXC5, CYB561, CYB561A3, CYBRD1, CYFIP1, CYLD, CYP26A1, CYP27A1, CYP2R1, CYP2S1, CYP39A1, CYP8B1, CYS1, CYSTM1, CYTH3, DACH1,
DACT1, DAG1, DAGLB, DANCR, DAO, DAP, DBNDD2, DBP, DBX1, DCAF10, DCAF11, DCAF16, DCAF17, DCAF4, DCBLD1, DCBLD2, DCDC1, DCN, DCTN2, DCUN1D5, DDAH1, DDB1, DDB2, DDHD2, DDIAS,
DDIT4, DDX20, DDX21, DDX39A, DDX41, DDX46, DDX50, DDX52, DDX59, DEGS1, DENND11, DENND1B, DENND2A, DENND3, DENND4A, DENND5A, DENND5B, DEPDC1B, DEPDC7, DEPTOR, DEUP1, DEXI, DGAT1, DGAT2, DGCR11,
DGCR2, DGCR5, DGCR6, DGCR6L, DGCR8, DGKE, DGKH, DGKZ, DHCR24, DHCR7, DHDDS, DHDH, DHRS13, DHRS3, DHRS7, DHX29, DHX40, DHX9, DICER1, DICER1-AS1, DIP2A, DIPK1A, DIPK2A, DKC1, DKK3,
DKK4, DLAT, DLEC1, DLEU1, DLEU2, DLG1, DLG2, DLG3, DLG5, DLK2, DLL4, DLX1, DLX2, DMAC2L, DMGDH, DMRTA2, DMRTB1, DMXL2, DNAAF2, DNAAF9, DNAH11, DNAH12, DNAH14, DNAH17, DNAH3,
DNAJA2, DNAJB14, DNAJB9, DNAJC1, DNAJC2, DNAJC22, DNAJC24, DNAJC25, DNAJC25-GNG10, DNAJC3, DNAJC9, DNAJC9-AS1, DNASE1L3, DNLZ, DNM1, DNM1P35, DNM3, DNMT3A, DOCK3, DOCK7, DOCK8, DOCK8-AS1, DOCK9, DOK4, DOLK,
DONSON, DOP1A, DPF3, DPH6, DPP7, DPPA5, DPYSL5, DRAP1, DRC8, DRC9, DRG1, DSCC1, DSG2, DSTYK, DTD2, DTNBP1, DTWD1, DUSP1, DUSP10, DUSP12, DUSP15, DUSP16, DUSP19, DUSP23, DUSP26,
DUSP28, DUSP3, DUSP8, DXO, DYNC2H1, DYNC2I2, DYNLL1, DYNLL2, DYNLT1, DYNLT2, DYNLT4, DYRK1A, DYRK2, DYRK3, E2F2, E2F5, E2F6, E2F7, EBAG9, EBF1, EBNA1BP2, EBPL, ECE1, ECE2, ECH1,
ECHDC3, ECPAS, EDARADD, EDEM1, EDEM2, EDN1, EED, EEF1A2, EEF1AKMT1, EEF1AKMT3, EEF2K, EEF2KMT, EEIG1, EEPD1, EFCAB13, EFHC1, EFHD2, EFNA1, EFR3B, EFS, EGFEM1P, EGFL6, EGFL7, EGFLAM, EGLN1,
EGLN3, EGR1, EGR2, EGR3, EHBP1L1, EHD1, EHD4, EID1, EID2B, EIF1AD, EIF2B3, EIF2S3, EIF3B, EIF3J, EIF4A2, EIF4EBP1, EIF4EBP2, EIF4G2, EIF5, EIF5A2, EIF5B, EIPR1, ELAPOR1, ELAVL3, ELF4,
ELMOD1, ELN, ELOA, ELOA2, ELOVL7, ELP2, EMBP1, EMC2, EML1, EML2, EML6, EMP3, EMX1, EMX2OS, ENC1, ENDOD1, ENDOG, ENKUR, ENO1, ENO1-AS1, ENOPH1, ENPP1, ENTPD3-AS1, ENTPD8, ENTREP1,
EOGT, EOLA1, EPAS1, EPB41, EPB41L4A, EPB41L5, EPCIP-AS1, EPHA10, EPHB6, EPHX1, EPHX2, EPM2A, EPM2AIP1, EPOR, EPS15, EPS15L1, ERBB3, ERBIN, ERCC8, ERICH1, ERICH5, ERMARD, ERN1, ERO1A, ERO1B,
ERP29, ESCO1, ESRP1, ESS2, ESYT1, ESYT2, ETFA, ETNPPL, ETS2, ETV4, ETV7, EVI5L, EXD1, EXD3, EXOC8, EXOSC5, EXPH5, EZR, F2R, F2RL1, F2RL3, F3, FA2H, FAAP100, FABP2,
FABP3, FABP5P3, FADS1, FADS3, FAF1, FAH, FAHD1, FAM107B, FAM110A, FAM114A1, FAM120A2P, FAM120B, FAM131B, FAM133B, FAM135A, FAM151B, FAM161A, FAM167A, FAM169A, FAM171A2, FAM171B, FAM174C, FAM178B, FAM181B, FAM216A,
FAM217A, FAM217B, FAM222A, FAM227B, FAM238C, FAM3C, FAM43A, FAM47E, FAM78A, FAM81A, FAM89A, FANCA, FANCE, FANCI, FANK1, FAR1, FARP1, FASN, FASTK, FAT1, FAXC, FBH1, FBLN2, FBLN5, FBN3,
FBRSL1, FBXL2, FBXL6, FBXO11, FBXO16, FBXO17, FBXO2, FBXO22, FBXO27, FBXO30, FBXO31, FBXO4, FBXO40, FBXO42, FBXO44, FBXO5, FBXW11, FBXW2, FBXW4P1, FCAR, FCHO2, FCHSD2, FDXR, FER, FERMT2,
FERMT3, FFAR2, FGD1, FGF5, FGF9, FGFBP3, FGFR2, FGFRL1, FGL2, FHL2, FHOD1, FHOD3, FICD, FIG4, FILIP1, FIP1L1, FIZ1, FKBP15, FKBP1B, FKBP5, FKBP7, FLJ13224, FLJ33534, FLJ41941, FLJ42351,
FLJ44511, FLNA, FLNC, FLT3, FLT4, FLVCR1, FLVCR1-DT, FLVCR2, FMC1, FMNL3, FN1, FNBP1, FNBP1L, FNDC3A, FNDC3B, FNDC4, FNDC5, FNIP1, FOS, FOSB, FOSL1, FOSL2, FOXB1, FOXD1, FOXD2,
FOXE1, FOXF1, FOXG1, FOXH1, FOXI3, FOXL2, FOXL2NB, FOXN2, FOXN3, FOXN4, FOXO1, FOXO3, FOXO4, FOXP3, FOXP4, FOXRED2, FRAS1, FRG1, FRG1BP, FRK, FRMD6-AS1, FRY, FRYL, FRZB, FSCN1,
FST, FTCD, FTCDNL1, FTH1, FTL, FUBP3, FUCA1, FUS, FUT2BP, FUT3, FUT4, FUT8, FXYD5, FXYD6, FXYD6-FXYD2, FYCO1, FYN, FYTTD1, FZD1, FZD10, FZD3, FZD4, FZD6, FZD8, G6PD,
GAA, GAB3, GABARAPL1, GAD1, GADD45B, GADD45G, GAGE10, GALNT12, GALNT16, GALNT4, GALNT6, GALNT7, GAR1, GAREM1, GARIN1A, GARS1, GART, GAS1, GAS2, GAS5, GAS6, GATA2, GATA4, GATA5, GATA6,
GATD3, GBGT1, GCC1, GCHFR, GCKR, GCLC, GCSH, GDE1, GDF2, GDF9, GDI2, GDPD1, GEMIN5, GEMIN7, GFI1, GFI1B, GFOD1, GFRA3, GFUS, GGA2, GGCT, GGTA1P, GHSR, GIMAP8, GIN1,
GJA3, GJC1, GJD4, GK, GK5, GLB1, GLB1L3, GLCCI1, GLCE, GLE1, GLI1, GLI4, GLMN, GLS2, GLT1D1, GLT8D1, GLT8D2, GLTPD2, GLUL, GMDS, GMPR, GMPS, GNA13, GNAI3, GNAL,
GNAO1, GNAZ, GNB1L, GNB5, GNG11, GNG12, GNG5, GNG7, GOLGA2, GOLGA4, GOLIM4, GOLM1, GORAB, GORASP1, GORASP2, GPAT3, GPAT4, GPBP1, GPC1, GPC3, GPC5, GPC6, GPD1L, GPM6B, GPN3,
GPNMB, GPR108, GPR12, GPR137, GPR137C, GPR153, GPR161, GPR176, GPR3, GPR37L1, GPR63, GPRC5A, GPRC5B, GPSM2, GPT2, GRAMD1C, GRHL1, GRHL3, GRIK1, GRIN1, GRIN2D, GRK1, GRK3, GRK4, GRK5,
GRK6, GRM8, GRPEL1, GSC2, GSDME, GSE1, GSR, GSTK1, GSTO1, GSX1, GTF2E2, GTF2H5, GTPBP2, GTPBP3, GTSF1L, GUCY1B2, GXYLT1, GYG1, H2AC13, H2AC15, H2AC17, H2AZ2, H2BC13, H2BC15, H3-3A,
H3C10, H3C12, H3P6, H4C11, H4C9, HABP4, HACD1, HACD3, HADH, HAGH, HAGHL, HAP1, HAS3, HAUS4, HAUS5, HBEGF, HBP1, HBQ1, HCAR1, HCAR3, HCFC1, HCFC2, HCG11, HCG18, HCG25,
HCK, HCN2, HDAC9, HDDC3, HDGFL3, HDHD3, HDHD5-AS1, HDIP1, HEBP2, HECA, HECTD1, HECTD3, HEG1, HELZ, HEMK2, HERC3, HERC6, HES1, HES4, HES5, HES6, HES7, HESX1, HEXA, HEXA-AS1,
HEY1, HEY2, HID1, HIGD1A, HILPDA, HINT1, HIPK2, HIPK3, HIRA, HIRIP3, HIVEP3, HK2, HLA-E, HLA-L, HLCS, HLTF, HM13, HMGA1, HMGA1P7, HMGB3, HMGN1, HMOX2, HNRNPA1, HNRNPA1P10, HNRNPA3,
HNRNPD, HNRNPDL, HNRNPF, HNRNPH1, HNRNPH3, HNRNPL, HNRNPLL, HNRNPR, HNRNPU, HNRNPUL1, HNRNPUL2, HNRNPUL2-BSCL2, HOMER1, HOMER3, HOMEZ, HOOK3, HOPX, HOTAIR, HOXA11, HOXA11-AS, HOXA9, HOXB13, HOXB2, HOXB9, HOXC12,
HOXD12, HOXD13, HOXD8, HPCAL1, HPF1, HPGD, HPS3, HPSE2, HRAS, HRK, HS1BP3, HS3ST3A1, HS3ST3B1, HS6ST1, HS6ST3, HSD11B2, HSDL2, HSF4, HSPA1L, HSPA4L, HSPBAP1, HSPD1, HSPE1, HSPE1-MOB4, HSPG2,
HTATIP2, HTR1D, HTR7, HUNK, HUWE1, HYI, IARS1, ICA1, ICAM1, ICAM4, ICE1, ICOSLG, ID2, ID3, IDH3A, IDI1, IDS, IDUA, IER5, IER5L, IFFO2, IFITM1, IFNAR2, IFNLR1, IFT140,
IFT56, IFT81, IGDCC4, IGF2BP1, IGF2BP2, IGFBP7, IGFBPL1, IGIP, IGSF3, IKBKB, IKZF3, IL10, IL10RA, IL13RA1, IL15RA, IL17D, IL17RA, IL17RB, IL18RAP, IL31RA, IL4I1, IL5, IL5RA, IL6ST, IL9R,
ILDR2, ILK, ILRUN, IMPA2, IMPDH1, ING2, ING3, INKA2, INO80E, INPP4A, INPP5E, INPP5F, INPPL1, INSIG1, INSR, INSRR, INTS6, IPMK, IPO4, IPO9, IQGAP2, IQSEC2, IRAG1-AS1, IRF1, IRF2BP1,
IRF2BP2, IRF4, IRF5, IRF8, IRX5, ISG20, ISL2, ISOC1, ISYNA1, ITGA2, ITGA3, ITGA9, ITGAV, ITGB1BP1, ITGB4, ITGB5, ITGB8, ITIH4, ITM2B, ITPKA, ITPKC, ITPR1, ITPR2, ITPR3, ITPRID2,
ITPRIPL2, ITSN1, ITSN2, IVNS1ABP, JADE1, JADE2, JADE3, JAG1, JAKMIP1, JAM2, JAM3, JAZF1, JAZF1-AS1, JKAMP, JMJD1C, JMY, JPH3, JUN, JUNB, KANK1, KANK2, KANSL3, KAT2B, KAT6B, KATNA1,
KAZALD1, KBTBD11, KCNC3, KCNC4, KCNG4, KCNH2, KCNH3, KCNJ15, KCNJ6, KCNK12, KCNK5, KCNMB4, KCNN1, KCNN3, KCNQ1OT1, KCNQ5, KCNS1, KCTD12, KCTD13, KCTD15, KCTD19, KCTD20, KCTD5, KCTD6, KDM3A,
KDM6A, KDM7A, KEAP1, KHDRBS1, KHK, KHSRP, KIAA0087, KIAA0232, KIAA0319, KIAA0319L, KIAA0513, KIAA1143, KIAA1328, KIAA1549, KIAA1958, KIF15, KIF17, KIF19, KIF1B, KIF21A, KIF21B, KIF23, KIF25, KIF26B, KIF27,
KIF2A, KIF2C, KIF3C, KIF4B, KIF5A, KIF9, KIFC2, KIFC3, KIR3DX1, KIRREL2, KLC2, KLC3, KLF1, KLF10, KLF11, KLF13, KLF2, KLF3, KLF4, KLF5, KLF6, KLF7, KLHDC10, KLHDC2, KLHDC8A,
KLHL18, KLHL2, KLHL21, KLHL23, KLHL24, KLHL27, KLHL7, KLHL8, KLLN, KLRG2, KMT2A, KMT2C, KMT5B, KNDC1, KPNA7, KRABD3, KREMEN2, KRT222, KRT24, KRTAP10-12, KRTAP10-3, KRTDAP, KSR2, KTI12, KTN1,
KTN1-AS1, KYAT1, L2HGDH, L3HYPDH, L3MBTL1, L3MBTL3, LACTB2, LAGE3, LAIR1, LAMA5, LAMC1, LANCL2, LAP3, LAPTM4A, LAPTM4B, LARGE2, LARP1B, LARS1, LARS2, LBH, LBR, LBX2, LCA5L, LCLAT1, LCN12,
LCORL, LDAF1, LDHA, LDHAL6B, LDLR, LDLRAD1, LDLRAP1, LEF1, LEMD1, LEMD3, LETM2, LEUTX, LGALS12, LGALS3, LGALS8, LGALSL, LGI3, LGR4, LHFPL2, LHFPL6, LHX1, LHX4, LHX5, LHX6, LIF,
LIMD1, LIMS1, LIN28B, LIN9, LINC00111, LINC00114, LINC00239, LINC00242, LINC00265, LINC00327, LINC00339, LINC00410, LINC00466, LINC00467, LINC00475, LINC00526, LINC00574, LINC01011, LINC01465, LINC01547, LINC01548, LINC01600, LINC02381, LINC02693, LINC02897,
LINC02909, LINGO1, LIPT2, LITAF, LKAAEAR1, LMAN2, LMBRD2, LMLN, LMOD1, LMOD3, LNPEP, LNPK, LNX2, LOC100129550, LOC100130691, LOC100130880, LOC100132356, LOC100133286, LOC100192426, LOC100268168, LOC100270746, LOC100272217, LOC100287846, LOC100288181, LOC100288842,
LOC100288974, LOC100499484, LOC100505622, LOC100506023, LOC100506368, LOC100506746, LOC100507217, LOC100507346, LOC100507557, LOC100630918, LOC145783, LOC153684, LOC154449, LOC155060, LOC283856, LOC284023, LOC284080, LOC284648, LOC284865, LOC285484, LOC285740, LOC286059, LOC344967, LOC389247, LOC400958,
LOC440600, LOC643339, LOC643770, LOC643923, LOC646999, LOC648691, LOC727710, LOC728739, LOC728743, LOC729506, LOC730101, LOC93622, LONP1, LONRF2, LPCAT1, LPCAT4, LPGAT1, LPIN1, LPIN2, LRATD2, LRBA, LRFN4, LRFN5, LRIF1, LRIG1,
LRP1, LRP10, LRP11, LRP12, LRP2, LRP4, LRPAP1, LRRC2, LRRC20, LRRC26, LRRC32, LRRC36, LRRC56, LRRC61, LRRC8A, LRRC8D, LRRFIP2, LRRIQ4, LRRK1, LSM11, LSM14A, LSM14B, LSS, LTBP1, LTK,
LUC7L2, LYSMD2, LYSMD4, LYZL4, LZTR1, MAB21L1, MACF1, MACIR, MACROH2A1, MAD2L1BP, MADD, MAFB, MAGED2, MAK, MALAT1, MALT1, MAML1, MAML3, MAMLD1, MAN1A1, MAN1A2, MAN1C1, MAN2A1, MANBA, MAP10,
MAP1LC3B, MAP1LC3B2, MAP2K5, MAP3K1, MAP3K4, MAP3K5, MAP3K8, MAP4, MAP7, MAP7D2, MAP7D3, MAPK1, MAPK8IP3, MAPKAPK3, MAPKBP1, MAPRE2, MAPRE3, MARCHF3, MARCHF6, MARCHF8, MARCKS, MARK1, MARVELD1, MAST1, MAST4,
MAT1A, MAT2A, MAT2B, MATK, MATN2, MATN3, MBLAC2, MBOAT1, MBOAT2, MBTD1, MBTPS1, MCAM, MCIDAS, MCM3AP, MCM3AP-AS1, MCM4, MCOLN3, MCRIP1, MCRIP2, MCTP1, MCUB, MCUR1, MDC1, MDGA1, MDK,
ME1, MEAF6, MEAK7, MECOM, MED15, MED26, MEGF11, MEGF6, MEGF9, MEIS2, MEIS3, MELTF, MEMO1, MEPCE, MERTK, MESP2, MESTIT1, MET, METAP1D, METRN, METRNL, METTL1, METTL13, METTL21C, METTL4,
METTL5, METTL8, METTL9, MEX3B, MEX3D, MFAP1, MFSD12, MFSD2A, MFSD2B, MGA, MGAT1, MGAT2, MGAT4A, MGC16275, MGST3, MIB1, MICAL3, MICOS10, MICOS10-NBL1, MIER3, MIIP, MIMS2, MINDY2, MIR1-1, MIR1203,
MIR1207, MIR1224, MIR1282, MIR1286, MIR1306, MIR130B, MIR142, MIR1469, MIR147B, MIR153-2, MIR182, MIR185, MIR1908, MIR1915, MIR1915HG, MIR193B, MIR196B, MIR199B, MIR29A, MIR29B1, MIR301B, MIR3132, MIR3142, MIR3154, MIR3193

Link: http://www.ncbi.nlm.nih.gov/gene/6045
